Relations of Homo sapiens TACC1 in MSigDB transcription factor motif sets, through Pathway Commons

TACC1 has its expression controlled by AHR; GATA1; GATA3; GATA6; LMO2; MEIS1; MYOD1; REL; REPIN1; STAT6; TCF3; ZEB1.